Organism: Homo sapiens
Source: Human Reference Atlas ASCT+B tables
Organ: blood vasculature

Gene markers (1):
PECAM1

Cell type: cardiac endothelial cell, blood vasculature
Located in: left atrium; left ventricle; right atrium; right ventricle
